sphinganine metabolic process
Xenopus tropicalis, Gene Ontology annotations

The chemical reactions and pathways involving sphinganine, D-erythro-2-amino-1,3-octadecanediol.

Identifier: GO:0006667
Synonyms: dihydrosphingosine metabolic process; dihydrosphingosine metabolism; sphinganine metabolism
Parent terms: is a diol metabolic process; is a sphingoid metabolic process
Aspect: biological process
Evidence codes: IBA biological aspect of ancestor

Genes annotated directly (2):
- degs2 (delta(4)-desaturase, sphingolipid 2): involved in, IBA
- degs3 (degenerative spermatocyte homolog 3, lipid desaturase): involved in, IBA
